Disease: Genital infection
Species: Homo sapiens
Database: DisGeNET, all sources
UMLS: C0729552
Class: Disease or Syndrome

Score below 0.1, mostly text-mined (11):
- SLC5A2 (solute carrier family 5 member 2)
- IFNG (interferon gamma)
- CXCR5 (C-X-C motif chemokine receptor 5)
- CD1D (CD1d molecule)
- DPP4 (dipeptidyl peptidase 4)
- GABPA (GA binding protein transcription factor subunit alpha)
- GATA3 (GATA binding protein 3)
- MMP9 (matrix metallopeptidase 9)
- NFE2L2 (NFE2 like bZIP transcription factor 2)
- RECK (reversion inducing cysteine rich protein with kazal motifs)
- CXCL13 (C-X-C motif chemokine ligand 13)
